Organism: Homo sapiens
Source: Gene Ontology annotations
Aspect: molecular function
Evidence codes: EXP inferred from experiment; IDA direct assay; IEA electronic annotation; IMP mutant phenotype

Genes annotated directly (1):
- PAICS: enables, EXP PMID:17224163; IDA PMID:27590927; IMP PMID:27590927; IMP PMID:31600779; 1 more

GO term: phosphoribosylaminoimidazole carboxylase activity
Catalysis of the reaction: 5-amino-1-(5-phospho-D-ribosyl)imidazole-4-carboxylate + 2 H+ = 5-amino-1-(5-phospho-D-ribosyl)imidazole + CO2.
Identifier: GO:0004638
Parent terms: is a carboxy-lyase activity
